end stage renal disease
Xenopus laevis, Alliance of Genome Resources disease annotations

A chronic kidney disease is characterized by non-functioning kidneys, as the final stage in chronic kidney disease.

Identifier: DOID:783
Synonyms: chronic kidney failure; end stage kidney disease; end stage renal failure; ESRD; STAGE 5 CHRONIC KIDNEY DISEASE
Parent terms: is a chronic kidney disease
Child terms with annotated genes: Frasier syndrome (2)
Evidence codes: IEA electronic annotation

Associated genes (100):
- kl.L (klotho L homeolog): marker via orthology, IEA based on KL (Hsa)
- cyp2c8.2.L (cytochrome P450, family 2, subfamily C, polypeptide 8, gene 2 L homeolog): implicated via orthology, IEA based on CYP2C8 (Hsa)
- nppb.L (natriuretic peptide B L homeolog): marker via orthology, IEA based on NPPB (Hsa)
- col1a1.L (collagen, type I, alpha 1 L homeolog): marker via orthology, IEA based on COL1A1 (Hsa)
- zmiz1.L (zinc finger, MIZ-type containing 1 L homeolog): implicated via orthology, IEA based on ZMIZ1 (Hsa)
- glo1.S (glyoxalase 1 S homeolog): implicated via orthology, IEA based on GLO1 (Hsa)
- mmp1.L (matrix metallopeptidase 1 L homeolog): implicated via orthology, IEA based on MMP1 (Hsa)
- vwf.L (von Willebrand factor L homeolog): implicated via orthology, IEA based on VWF (Hsa) | marker via orthology, IEA based on VWF (Hsa)
- tnf.L (tumor necrosis factor L homeolog): marker via orthology, IEA based on TNF (Hsa)
- itgb3.L (integrin subunit beta 3 L homeolog): implicated via orthology, IEA based on ITGB3 (Hsa)
- tnfrsf11b.S (tumor necrosis factor receptor superfamily member 11b S homeolog): marker via orthology, IEA based on TNFRSF11B (Hsa)
- mpo.L (myeloperoxidase L homeolog): implicated via orthology, IEA based on MPO (Hsa)
- tnfrsf1a.S (TNF receptor superfamily member 1A S homeolog): marker via orthology, IEA based on TNFRSF1A (Hsa)
- nppb.S (natriuretic peptide B S homeolog): marker via orthology, IEA based on NPPB (Hsa)
- cyp1a1.L (cytochrome P450 family 1 subfamily A member 1 L homeolog): implicated via orthology, IEA based on CYP1A1 (Hsa)
- ace.L (angiotensin I converting enzyme L homeolog): implicated via orthology, IEA based on ACE (Hsa)
- cyp2c8.S (cytochrome P450, family 2, subfamily C, polypeptide 8, gene 1 S homeolog): implicated via orthology, IEA based on CYP2C8 (Hsa)
- chga.L (chromogranin A L homeolog): implicated via orthology, IEA based on CHGA (Hsa)
- ctla4.L (cytotoxic T-lymphocyte associated protein 4 L homeolog): implicated via orthology, IEA based on CTLA4 (Hsa)
- cfb.L (complement factor B L homeolog): marker via orthology, IEA based on CFB (Hsa)
- mmp2.S (matrix metallopeptidase 2 S homeolog): marker via orthology, IEA based on MMP2 (Hsa)
- enpp1.L (ectonucleotide pyrophosphatase/phosphodiesterase 1 L homeolog): implicated via orthology, IEA based on ENPP1 (Hsa)
- msc.L (musculin L homeolog): implicated via orthology, IEA based on MSC (Hsa)
- mpo.S (myeloperoxidase S homeolog): implicated via orthology, IEA based on MPO (Hsa)
- slc9a5.L (solute carrier family 9 member A5 L homeolog): implicated via orthology, IEA based on SLC9A5 (Hsa)
- gstt1.L (glutathione S-transferase theta 1 L homeolog): implicated via orthology, IEA based on GSTT1 (Hsa)
- adrb2.S (adrenoceptor beta 2 S homeolog): implicated via orthology, IEA based on ADRB2 (Hsa)
- nos3.L (nitric oxide synthase 3 L homeolog): implicated via orthology, IEA based on NOS3 (Hsa)
- ucp2.L (uncoupling protein 2 (mitochondrial, proton carrier) L homeolog): implicated via orthology, IEA based on UCP2 (Hsa)
- fgb.L (fibrinogen beta chain L homeolog): implicated via orthology, IEA based on FGB (Hsa)
- fn1.L (fibronectin 1 L homeolog): marker via orthology, IEA based on FN1 (Hsa)
- hamp.S (hepcidin 1 S homeolog): marker via orthology, IEA based on HAMP (Hsa)
- col3a1.S (collagen, type III, alpha 1 (Ehlers-Danlos syndrome type IV, autosomal dominant) S homeolog): implicated via orthology, IEA based on COL3A1 (Hsa)
- lep.S (leptin S homeolog): marker via orthology, IEA based on LEP (Hsa)
- fabp2.L (fatty acid binding protein 2 L homeolog): implicated via orthology, IEA based on FABP2 (Hsa)
- glo1.L (glyoxalase 1 L homeolog): implicated via orthology, IEA based on GLO1 (Hsa)
- casr.S (calcium-sensing receptor S homeolog): marker via orthology, IEA based on CASR (Hsa)
- adrb2.L (adrenoceptor beta 2 L homeolog): implicated via orthology, IEA based on ADRB2 (Hsa)
- fgb.S (fibrinogen beta chain S homeolog): implicated via orthology, IEA based on FGB (Hsa)
- ucp2.S (uncoupling protein 2 (mitochondrial, proton carrier) S homeolog): implicated via orthology, IEA based on UCP2 (Hsa)
- bglap.S (bone gamma-carboxyglutamate protein S homeolog): marker via orthology, IEA based on BGLAP (Hsa)
- crp.L (C-reactive protein, pentraxin-related L homeolog): marker via orthology, IEA based on CRP (Hsa)
- itga8.S (integrin subunit alpha 8 S homeolog): implicated via orthology, IEA based on ITGA8 (Hsa)
- alb.S (albumin S homeolog): marker via orthology, IEA based on ALB (Hsa)
- il1b.L (interleukin 1 beta L homeolog): implicated via orthology, IEA based on IL1B (Hsa)
- apoa1.L (apolipoprotein A-I L homeolog): marker via orthology, IEA based on APOA1 (Hsa)
- cd40.S (CD40 molecule, TNF receptor superfamily member 5 S homeolog): implicated via orthology, IEA based on CD40 (Hsa) | marker via orthology, IEA based on CD40 (Hsa)
- msc.S (musculin S homeolog): implicated via orthology, IEA based on MSC (Hsa)
- fabp2.S (fatty acid binding protein 2 S homeolog): implicated via orthology, IEA based on FABP2 (Hsa)
- drd2.S (dopamine receptor D2 S homeolog): implicated via orthology, IEA based on DRD2 (Hsa)
- sell.S (selectin L S homeolog): implicated via orthology, IEA based on SELL (Hsa)
- crp.2.S (C-reactive protein, pentraxin-related, gene 2 S homeolog): marker via orthology, IEA based on CRP (Hsa)
- apoa1.S (apolipoprotein A-I S homeolog): marker via orthology, IEA based on APOA1 (Hsa)
- nppc.L (natriuretic peptide C L homeolog): marker via orthology, IEA based on NPPC (Hsa)
- mthfr.S (methylenetetrahydrofolate reductase (NAD(P)H) S homeolog): implicated via orthology, IEA based on MTHFR (Hsa)
- mmp1.S (matrix metallopeptidase 1 S homeolog): implicated via orthology, IEA based on MMP1 (Hsa)
- agtr2.L (angiotensin II receptor type 2 L homeolog): implicated via orthology, IEA based on AGTR2 (Hsa)
- alb.L (albumin L homeolog): marker via orthology, IEA based on ALB (Hsa)
- sell.L (selectin L L homeolog): implicated via orthology, IEA based on SELL (Hsa)
- csf1.S (colony stimulating factor-1 S homeolog): marker via orthology, IEA based on CSF1 (Hsa)
- il1b.S (interleukin 1 beta S homeolog): implicated via orthology, IEA based on IL1B (Hsa)
- fn1.S (fibronectin 1 S homeolog): marker via orthology, IEA based on FN1 (Hsa)
- hamp.L (hepcidin 1 L homeolog): marker via orthology, IEA based on HAMP (Hsa)
- crp.4.L (C-reactive protein, pentraxin-related, gene 4 L homeolog): marker via orthology, IEA based on CRP (Hsa)
- myh9.L (myosin heavy chain 9 L homeolog): implicated via orthology, IEA based on MYH9 (Hsa)
- nppc.S (natriuretic peptide C S homeolog): marker via orthology, IEA based on NPPC (Hsa)
- apoe.S (apolipoprotein E S homeolog): marker via orthology, IEA based on APOE (Hsa)
- mbl2.L (mannose binding lectin 2 L homeolog): implicated via orthology, IEA based on MBL2 (Hsa)
- tnfrsf1a.L (TNF receptor superfamily member 1A L homeolog): marker via orthology, IEA based on TNFRSF1A (Hsa)
- gsr.L (glutathione reductase L homeolog): marker via orthology, IEA based on GSR (Hsa)
- cd40lg.S (CD40 ligand (TNF superfamily, member 5, hyper-IgM syndrome) S homeolog): marker via orthology, IEA based on CD40LG (Hsa)
- cfb.S (complement factor B S homeolog): marker via orthology, IEA based on CFB (Hsa)
- tnfrsf11b.L (tumor necrosis factor receptor superfamily member 11b L homeolog): marker via orthology, IEA based on TNFRSF11B (Hsa)
- col3a1.L (collagen, type III, alpha 1 (Ehlers-Danlos syndrome type IV, autosomal dominant) L homeolog): implicated via orthology, IEA based on COL3A1 (Hsa)
- tlr2.S (toll like receptor 2 S homeolog): marker via orthology, IEA based on TLR2 (Hsa)
- gckr.L (glucokinase regulator L homeolog): implicated via orthology, IEA based on GCKR (Hsa)
- kl.S (klotho S homeolog): marker via orthology, IEA based on KL (Hsa)
- cyp2c8.L (cytochrome P450, family 2, subfamily C, polypeptide 8, gene 1 L homeolog): implicated via orthology, IEA based on CYP2C8 (Hsa)
- cd40.L (CD40 molecule, TNF receptor superfamily member 5 L homeolog): implicated via orthology, IEA based on CD40 (Hsa) | marker via orthology, IEA based on CD40 (Hsa)
- lep.L (leptin L homeolog): marker via orthology, IEA based on LEP (Hsa)
- tnf.S (tumor necrosis factor S homeolog): marker via orthology, IEA based on TNF (Hsa)
- cyp1a1.S (cytochrome P450 family 1 subfamily A member 1 S homeolog): implicated via orthology, IEA based on CYP1A1 (Hsa)
- myh9.S (myosin heavy chain 9 S homeolog): implicated via orthology, IEA based on MYH9 (Hsa)
- rnls.L (renalase, FAD-dependent amine oxidase L homeolog): marker via orthology, IEA based on RNLS (Hsa)
- gstm1.S (glutathione S-transferase mu 1 S homeolog): implicated via orthology, IEA based on GSTM1 (Hsa)
- col1a1.S (collagen, type I, alpha 1 S homeolog): marker via orthology, IEA based on COL1A1 (Hsa)
- ngf.L (nerve growth factor L homeolog): implicated via orthology, IEA based on NGF (Hsa)
- apoe.L (apolipoprotein E L homeolog): marker via orthology, IEA based on APOE (Hsa)
- f5.L (coagulation factor V (proaccelerin, labile factor) L homeolog): implicated via orthology, IEA based on F5 (Hsa)
- mmp3.L (matrix metallopeptidase 3 L homeolog): implicated via orthology, IEA based on MMP3 (Hsa)
- mthfr.L (methylenetetrahydrofolate reductase (NAD(P)H) L homeolog): implicated via orthology, IEA based on MTHFR (Hsa)
- pla2g7.L (phospholipase A2 group VII L homeolog): marker via orthology, IEA based on PLA2G7 (Hsa)
- ngf.S (nerve growth factor S homeolog): implicated via orthology, IEA based on NGF (Hsa)
- tlr2.L (toll like receptor 2 L homeolog): marker via orthology, IEA based on TLR2 (Hsa)
- chga.S (chromogranin A S homeolog): implicated via orthology, IEA based on CHGA (Hsa)
- itga8.L (integrin subunit alpha 8 L homeolog): implicated via orthology, IEA based on ITGA8 (Hsa)
- ctla4.S (cytotoxic T-lymphocyte associated protein 4 S homeolog): implicated via orthology, IEA based on CTLA4 (Hsa)
- cd40lg.L (CD40 ligand (TNF superfamily, member 5, hyper-IgM syndrome) L homeolog): marker via orthology, IEA based on CD40LG (Hsa)
- crp.2.L (C-reactive protein, pentraxin-related, gene 2 L homeolog): marker via orthology, IEA based on CRP (Hsa)
- drd2.L (dopamine receptor D2 L homeolog): implicated via orthology, IEA based on DRD2 (Hsa)

Further genes annotated to more specific terms (2):
wt1.S, wt1.L
